iron-sulfur cluster assembly complex
Homo sapiens, Gene Ontology annotations

A protein complex capable of assembling an iron-sulfur (Fe-S) cluster.

Identifier: GO:1990229
Parent terms: is a protein-containing complex; part of cytoplasm
Child terms with annotated genes: cytosolic [4Fe-4S] assembly targeting complex (7); mitochondrial [2Fe-2S] assembly complex (5); mitochondrial [4Fe-4S] assembly complex (2)
Aspect: cellular component
Evidence codes: IEA electronic annotation; IPI physical interaction; NAS non-traceable author statement

Genes annotated directly (16):
- BOLA1 (bolA family member 1): part of, IPI PMID:27532772; IEA
- BOLA2 (bolA family member 2): part of, IPI PMID:22309771
- BOLA3 (bolA family member 3): part of, IPI PMID:27532772
- FDX2 (ferredoxin 2): part of, NAS PMID:29097656
- FXN (frataxin): part of, NAS PMID:29097656
- GLRX3 (glutaredoxin 3): part of, IPI PMID:22309771
- GLRX5 (glutaredoxin 5): part of, IPI PMID:27532772
- IBA57 (iron-sulfur cluster assembly factor IBA57): part of, IPI PMID:31831856
- ISCA1 (iron-sulfur cluster assembly 1): part of, IPI PMID:25347204
- ISCA2 (iron-sulfur cluster assembly 2): part of, IPI PMID:25347204; IPI PMID:31831856
- ISCU (iron-sulfur cluster assembly enzyme): part of, NAS PMID:29097656
- LYRM4 (LYR motif containing 4): part of, NAS PMID:29097656
- NDUFAB1 (NADH:ubiquinone oxidoreductase subunit AB1): part of, NAS PMID:29097656
- NFS1 (NFS1 cysteine desulfurase): part of, NAS PMID:29097656
- NUBP1 (NUBP iron-sulfur cluster assembly factor 1, cytosolic): part of, IPI PMID:18573874
- NUBP2 (NUBP iron-sulfur cluster assembly factor 2, cytosolic): part of, IPI PMID:18573874

Further genes annotated to more specific terms (7):
- CIAO1 (cytosolic iron-sulfur assembly component 1)
- CIAO2A (cytosolic iron-sulfur assembly component 2A)
- CIAO2B (cytosolic iron-sulfur assembly component 2B)
- CIAO3 (cytosolic iron-sulfur assembly component 3)
- CIAPIN1 (cytokine induced apoptosis inhibitor 1)
- MMS19 (MMS19 cytosolic iron-sulfur assembly component)
- NDOR1 (NADPH dependent diflavin oxidoreductase 1)
